Organism: Homo sapiens
Source: Probes & Drugs

Targets (7):
- HTR2A (5-hydroxytryptamine receptor 2A): cellular pActivity 6.33
- HTR2B (5-hydroxytryptamine receptor 2B): cellular pActivity 7.4
- HTR2C (5-hydroxytryptamine receptor 2C): cellular pActivity 8.64
- MAOA (monoamine oxidase A): biochemical pActivity 6.38
- SLC6A2 (solute carrier family 6 member 2): biochemical pActivity 7.96
- SLC6A3 (solute carrier family 6 member 3): biochemical pActivity 7.9
- SLC6A4 (solute carrier family 6 member 4): biochemical pActivity 8.47

Compound: PD178853
